Relations of Homo sapiens RTL4 in curated interaction databases, through Pathway Commons

RTL4 interacts with AGR2 (IntAct/BioGRID) [PMID 32296183]; NUP43 (BioGRID) [PMID 24927568]; PRNP (BioGRID) [PMID 36543142].